Disease: Flatulence
Species: Homo sapiens
Database: DisGeNET, all sources
UMLS: C0016204
Class: Sign or Symptom

Score below 0.1, mostly text-mined (11):
CRP, ALB, AR, CD40, CEACAM5, IL6, NARS1, FASTK, RYBP, FLVCR1, SPNS1
